# epithelial fluid transport

Organism: Bos taurus
Source: Gene Ontology annotations
Aspect: biological process
Evidence codes: IEA electronic annotation; ISS sequence or structural similarity

The directed movement of fluid across epithelia.

Genes annotated directly (3):
- A0AAA9S9T4: involved in, IEA
- AHCYL1 (adenosylhomocysteinase like 1): involved in, IEA
- CLDN18 (claudin 18): involved in, ISS; IEA

Further genes annotated to more specific terms (4):
- A0AAF6YHR7
- AQP1 (aquaporin 1)
- CFTR (CF transmembrane conductance regulator)
- SLC5A1 (solute carrier family 5 member 1)

Identifier: GO:0042045
Parent terms: is a fluid transport; is a transepithelial transport
Child terms with annotated genes: transepithelial water transport (4)
